head mesenchyme
Danio rerio, Alliance of Genome Resources curated wild-type expression

Mesoderm that will give rise, along with cranial neural crest cells, to connective tissue, bone and musculature in the head.

Identifier: ZFA:0000113
Parent terms: is a mesenchyme
Child terms with annotated genes: mesenchyme derived from head neural crest (3); mesenchyme derived from head mesoderm (20); branchial mesenchyme (4); dental mesenchyme (8); periocular mesenchyme (30)
Aspect: zebrafish anatomy

Genes expressed here (187):
- akap12b: (Segmentation:14-19 somites, RNA in situ) PMID:17575056; (Segmentation:20-25 somites, RNA in situ) PMID:17575056; 1 more
- alcama (activated leukocyte cell adhesion molecule a): (Pharyngula:Prim-25, RNA in situ); (Segmentation:26+ somites, RNA in situ); 3 more
- aldh9a1a.1: (Pharyngula:Prim-15, RNA in situ); (Pharyngula:Prim-5, RNA in situ); 5 more
- aldoaa: (Segmentation:14-19 somites, RNA in situ)
- alx1: (Pharyngula:Prim-5, RNA in situ) PMID:23059813
- alx3 (ALX homeobox 3): (Pharyngula:Prim-5, RNA in situ) PMID:23059813
- alx4a (ALX homeobox 4a): (Pharyngula:Prim-5, RNA in situ) PMID:23059813
- alx4b: (Pharyngula:Prim-5, RNA in situ) PMID:23059813
- angpt1: (Segmentation:5-9 somites, RNA in situ) PMID:11500985; (Segmentation:10-13 somites, RNA in situ) PMID:11500985; 1 more
- angpt2b: (Pharyngula:Prim-5, RNA in situ) PMID:11500985
- arhgap28: (Segmentation:26+ somites, RNA in situ); (Segmentation:20-25 somites, RNA in situ); 3 more
- arhgef2a: (Pharyngula:Prim-5, RNA in situ); (Segmentation:20-25 somites, RNA in situ); 3 more
- arl4ab (ARF like GTPase 4Ab): (Segmentation:10-13 somites, RNA in situ); (Segmentation:1-4 somites, RNA in situ); 1 more
- atp6v1c1b: (Segmentation:20-25 somites, RNA in situ); (Segmentation:26+ somites, RNA in situ); 1 more
- barx1: (Larval:Day 4, RNA in situ) PMID:18590717; (Larval:Protruding-mouth, RNA in situ) PMID:18590717
- calub: (Segmentation:26+ somites, RNA in situ); (Hatching:Long-pec, RNA in situ); 5 more
- ccdc191: (Segmentation:26+ somites, RNA in situ); (Pharyngula:Prim-25, RNA in situ); 5 more
- cd248b: (Pharyngula:Prim-15, RNA in situ); (Segmentation:26+ somites, RNA in situ); 3 more
- cd34: (Pharyngula:Prim-15, RNA in situ); (Segmentation:20-25 somites, RNA in situ); 5 more
- cemip2: (Hatching:Long-pec, RNA in situ) PMID:21896629
- cib1: (Pharyngula:Prim-5, RNA in situ); (Segmentation:26+ somites, RNA in situ); 3 more
- cnmd: (Pharyngula:Prim-15, RNA in situ); (Pharyngula:Prim-25, RNA in situ)
- cnn3a: (Segmentation:1-4 somites, RNA in situ); (Segmentation:5-9 somites, RNA in situ); 5 more
- col12a1a: (Pharyngula:Prim-5, RNA in situ) PMID:18983916; (Pharyngula:Prim-5, immunohistochemistry) PMID:18983916
- col15a1a: (Pharyngula:Prim-25, RNA in situ); (Pharyngula:Prim-15, RNA in situ)
- col2a1a: (Pharyngula:Prim-5, RNA in situ) PMID:21723274; (Segmentation:14-19 somites, RNA in situ) PMID:21723274
- col2a1b: (Pharyngula:Prim-5, RNA in situ) PMID:21723274; (Segmentation:14-19 somites, RNA in situ) PMID:21723274
- col9a3: (Pharyngula:Prim-25, RNA in situ); (Pharyngula:Prim-15, RNA in situ)
- colec12: (Segmentation:1-4 somites, RNA in situ); (Segmentation:5-9 somites, RNA in situ); 5 more
- comp: (Pharyngula:Prim-25, RNA in situ); (Pharyngula:Prim-15, RNA in situ)
- csad: (Hatching:Long-pec, RNA in situ) PMID:22907836; (Hatching:Long-pec, RNA in situ); 4 more
- cspg4 (chondroitin sulfate proteoglycan 4): (Pharyngula:Prim-5, RNA in situ) PMID:32240230
- ctsk: (Hatching:Long-pec, RNA in situ); (Pharyngula:Prim-25, RNA in situ); 2 more
- cyp26c1: (Segmentation:20-25 somites, RNA in situ) PMID:25473832; (Pharyngula:Prim-5, RNA in situ) PMID:25473832
- dact1: (Segmentation:5-9 somites, RNA in situ) PMID:15188426
- dcn: (Pharyngula:Prim-15, RNA in situ); (Segmentation:26+ somites, RNA in situ); 7 more
- ddr2a: (Larval:Day 5, RNA-seq) PMID:42323896; (Larval:Protruding-mouth, RNA-seq) PMID:42323896
- ddr2b: (Larval:Day 5, RNA-seq) PMID:42323896; (Larval:Protruding-mouth, RNA-seq) PMID:42323896
- dlx2a: (Pharyngula:Prim-25, RNA in situ) PMID:15944192; (Hatching:Long-pec, RNA in situ) PMID:16831836
- efemp2a: (Pharyngula:Prim-15, RNA in situ); (Hatching:Long-pec, RNA in situ); 2 more
- ehd1b: (Pharyngula:High-pec, RNA in situ); (Hatching:Long-pec, RNA in situ); 2 more
- emilin1a: (Segmentation:26+ somites, RNA in situ); (Pharyngula:Prim-15, RNA in situ); 6 more
- emilin1b: (Pharyngula:Prim-5, RNA in situ) PMID:18095348
- en2a: (Pharyngula:Prim-15, RNA in situ) PMID:1363539
- en2b: (Pharyngula:Prim-15, RNA in situ) PMID:1363539
- etsrp: (Segmentation:5-9 somites, RNA in situ); (Segmentation:14-19 somites, RNA in situ); 1 more
- eya2: (Hatching:Long-pec, RNA in situ); (Pharyngula:High-pec, RNA in situ)
- fah: (Pharyngula:Prim-15, RNA in situ); (Pharyngula:Prim-25, RNA in situ)
- fbxw11a: (Larval:Day 4, RNA in situ) PMID:31402090
- fbxw11b (F-box and WD repeat domain containing 11b): (Larval:Day 4, RNA in situ) PMID:31402090
- fermt2: (Segmentation:20-25 somites, RNA in situ); (Segmentation:26+ somites, RNA in situ); 3 more
- fgf19: (Pharyngula:Prim-15, RNA in situ) PMID:17000708
- fgf8a: (Segmentation:5-9 somites, RNA in situ) PMID:33367974
- fgfr4: (Pharyngula:Prim-15, RNA in situ) PMID:17000708
- fkbp10b: (Pharyngula:Prim-15, RNA in situ); (Segmentation:26+ somites, RNA in situ); 3 more
- flot1b: (Pharyngula:Prim-5, RNA in situ) PMID:15690489; (Hatching:Long-pec, RNA in situ) PMID:15690489; 1 more
- flot2a: (Pharyngula:Prim-15, RNA in situ) PMID:15690489
- foxc1a: (Segmentation:5-9 somites, RNA in situ); (Pharyngula:High-pec, RNA in situ); 13 more
- foxc1b: (Hatching:Long-pec, RNA in situ) PMID:28681995
- foxf2a: (Pharyngula:Prim-15, RNA in situ) PMID:25476803
- foxf2b: (Pharyngula:Prim-15, RNA in situ) PMID:25476803
- foxo1a: (Hatching:Long-pec, RNA in situ) PMID:17993506
- fsta: (Segmentation:20-25 somites, RNA in situ); (Segmentation:10-13 somites, RNA in situ); 4 more
- fstl1b: (Hatching:Long-pec, RNA in situ) PMID:16890217
- ftr82: (Pharyngula:Prim-25, RNA in situ); (Pharyngula:Prim-15, RNA in situ)
- fzd2: (Pharyngula:High-pec, RNA in situ); (Pharyngula:Prim-25, RNA in situ); 2 more
- gipc2 (GIPC PDZ domain containing family, member 2): (Segmentation:20-25 somites, RNA in situ); (Pharyngula:Prim-15, RNA in situ); 3 more
- gstt1a: (Segmentation:20-25 somites, RNA in situ); (Pharyngula:Prim-25, RNA in situ); 5 more
- hmga2: (Pharyngula:High-pec, RNA in situ); (Pharyngula:Prim-5, RNA in situ); 5 more
- hnrnpaba: (Hatching:Long-pec, RNA in situ); (Segmentation:14-19 somites, RNA in situ)
- hoxb5a: (Segmentation:10-13 somites, RNA in situ) PMID:9799433
- hsd11b2: (Pharyngula:Prim-15, RNA in situ); (Pharyngula:High-pec, RNA in situ); 2 more
- im:5546437: (Pharyngula:Prim-5, RNA in situ); (Hatching:Long-pec, RNA in situ); 5 more
- inka1a: (Segmentation:20-25 somites, RNA in situ); (Pharyngula:Prim-5, RNA in situ); 1 more
- isl1a: (Segmentation:1-4 somites, RNA in situ); (Segmentation:5-9 somites, RNA in situ); 1 more
- ism2b: (Pharyngula:Prim-5, RNA in situ) PMID:33367974
- jun: (Pharyngula:High-pec, RNA in situ); (Hatching:Long-pec, RNA in situ); 2 more
- khdrbs1a: (Segmentation:20-25 somites, RNA in situ)
- krt8: (Hatching:Long-pec, RNA in situ); (Pharyngula:High-pec, RNA in situ); 2 more
- lbr: (Pharyngula:Prim-25, RNA in situ); (Hatching:Long-pec, RNA in situ)
- lgi1b (leucine rich glioma inactivated 1b): (Pharyngula:Prim-5, RNA in situ) PMID:16014869
- lhfpl6: (Pharyngula:Prim-5, RNA in situ); (Segmentation:20-25 somites, RNA in situ); 1 more
- lhx6a (LIM homeobox 6a): (Hatching:Pec-fin, RNA in situ) PMID:16831836
- lmo4la: (Segmentation:5-9 somites, RNA in situ) PMID:14516683
- loxl2b: (Pharyngula:Prim-25, RNA in situ); (Pharyngula:Prim-15, RNA in situ); 5 more
- loxl3a: (Pharyngula:Prim-15, RNA in situ) PMID:21244857
- loxl3b: (Pharyngula:Prim-15, RNA in situ); (Segmentation:26+ somites, RNA in situ); 4 more
- lpla: (Pharyngula:Prim-25, RNA in situ); (Pharyngula:Prim-15, RNA in situ); 2 more
- lum: (Hatching:Long-pec, RNA in situ); (Pharyngula:Prim-25, RNA in situ); 2 more
- lyz: (Pharyngula:Prim-5, RNA in situ) PMID:11900976; (Pharyngula:Prim-15, RNA in situ) PMID:17477879; 1 more
- marcksl1a (MARCKS-like 1a): (Pharyngula:Prim-15, RNA in situ); (Pharyngula:Prim-25, RNA in situ)
- matn4: (Segmentation:20-25 somites, RNA in situ); (Segmentation:26+ somites, RNA in situ); 1 more
- men1: (Pharyngula:Prim-5, RNA in situ) PMID:10818209
- met (MET proto-oncogene, receptor tyrosine kinase): (Pharyngula:High-pec, RNA in situ); (Hatching:Long-pec, RNA in situ)
- mir199-3a: (Pharyngula:Prim-5, RNA in situ) PMID:24643020; (Larval:Protruding-mouth, RNA in situ) PMID:24643020; 1 more
- mir214a: (Larval:Protruding-mouth, RNA in situ) PMID:24643020; (Hatching:Long-pec, RNA in situ) PMID:24643020; 1 more
- mmp14a: (Pharyngula:Prim-5, RNA in situ) PMID:23326364; (Pharyngula:Prim-15, RNA in situ); 3 more
- mmp14b: (Pharyngula:Prim-5, RNA in situ) PMID:23326364
- mmp2: (Pharyngula:High-pec, RNA in situ); (Pharyngula:Prim-15, RNA in situ); 5 more
- mosmoa: (Larval:Day 6, RNA in situ) PMID:34746155; (Hatching:Long-pec, RNA in situ) PMID:34746155
- mosmob: (Larval:Day 6, RNA in situ) PMID:34746155; (Hatching:Long-pec, RNA in situ) PMID:34746155
- ms4a17a.5: (Pharyngula:Prim-15, RNA in situ); (Pharyngula:Prim-25, RNA in situ); 5 more
- mxd4: (Segmentation:10-13 somites, RNA in situ); (Segmentation:5-9 somites, RNA in situ); 1 more
- myf5: (Pharyngula:Prim-15, RNA in situ) PMID:23760954; (Pharyngula:Prim-25, RNA in situ) PMID:23760954
- nap1l1: (Pharyngula:Prim-25, RNA in situ)
- nes: (Larval:Day 4, RNA in situ) PMID:17651502; (Adult, RNA in situ) PMID:17651502; 7 more
- nf2b: (Pharyngula:Prim-5, RNA in situ) PMID:39415595
- ngfb: (Segmentation:20-25 somites, RNA in situ); (Pharyngula:Prim-5, RNA in situ); 3 more
- nid1b: (Segmentation:14-19 somites, RNA in situ) PMID:31988185
- nid2a: (Segmentation:14-19 somites, RNA in situ) PMID:31988185
- nkx3-1: (Segmentation:14-19 somites, RNA in situ) PMID:38683849; (Pharyngula:Prim-15, RNA in situ) PMID:38683849
- notch2: (Hatching:Long-pec, RNA in situ); (Pharyngula:Prim-5, RNA in situ); 5 more
- npb: (Pharyngula:Prim-5, RNA in situ); (Segmentation:20-25 somites, RNA in situ); 1 more
- nrp2b: (Pharyngula:Prim-5, RNA in situ); (Segmentation:20-25 somites, RNA in situ); 1 more
- pak2a: (Hatching:Long-pec, RNA in situ) PMID:17573532; (Pharyngula:Prim-25, RNA in situ) PMID:17573532
- palm1a: (Segmentation:26+ somites, RNA in situ); (Pharyngula:Prim-25, RNA in situ); 3 more
- pax9 (paired box 9): (Hatching:Pec-fin, RNA in situ) PMID:16831836
- pdgfra (platelet-derived growth factor receptor, alpha polypeptide): (Segmentation:26+ somites, RNA in situ); (Pharyngula:Prim-15, RNA in situ); 6 more
- pdgfrb: (Hatching:Long-pec, RNA in situ) PMID:25250569
- pdgfrl: (Pharyngula:Prim-5, RNA in situ); (Segmentation:26+ somites, RNA in situ); 1 more
- pdlim7: (Pharyngula:Prim-5, RNA in situ) PMID:19895804
- pdzrn3b: (Pharyngula:Prim-15, RNA in situ) PMID:22252497
- phlda2: (Segmentation:14-19 somites, RNA in situ) PMID:30532148
- pitx2: (Pharyngula:Prim-5, RNA in situ) PMID:18486365; (Hatching:Pec-fin, RNA in situ) PMID:18486365; 7 more
- pitx3: (Pharyngula:Prim-15, RNA in situ) PMID:18486365; (Hatching:Long-pec, RNA in situ) PMID:18486365; 8 more
- pja2 (praja ring finger ubiquitin ligase 2): (Pharyngula:Prim-5, RNA in situ) PMID:28966725
- plag1: (Pharyngula:Prim-25, RNA in situ) PMID:16378757; (Pharyngula:Prim-15, RNA in situ) PMID:16378757; 2 more
- pmp22a: (Pharyngula:Prim-25, RNA in situ); (Pharyngula:High-pec, RNA in situ); 5 more
- ppp1r14bb: (Segmentation:20-25 somites, RNA in situ); (Segmentation:26+ somites, RNA in situ); 1 more
- prkaa1: (Pharyngula:Prim-25, RNA in situ); (Pharyngula:High-pec, RNA in situ); 5 more
- prrx1a: (Segmentation:14-19 somites, RNA in situ) PMID:21674688; (Segmentation:10-13 somites, RNA in situ); 6 more
- prrx1b: (Segmentation:14-19 somites, RNA in situ) PMID:21674688; (Segmentation:20-25 somites, RNA in situ) PMID:21674688
- qkia: (Segmentation:26+ somites, RNA in situ); (Pharyngula:Prim-15, RNA in situ); 3 more
- rarga: (Pharyngula:Prim-25, RNA in situ); (Pharyngula:High-pec, RNA in situ); 7 more
- rasl11a: (Pharyngula:Prim-15, RNA in situ); (Pharyngula:Prim-5, RNA in situ); 3 more
- rcn3: (Segmentation:20-25 somites, RNA in situ); (Segmentation:26+ somites, RNA in situ); 3 more
- rest: (Pharyngula:High-pec, RNA in situ) PMID:20122919
- rgmd: (Pharyngula:Prim-15, RNA in situ); (Hatching:Long-pec, RNA in situ); 2 more
- rras2: (Pharyngula:Prim-5, RNA in situ); (Segmentation:26+ somites, RNA in situ); 1 more
- rtknb: (Segmentation:20-25 somites, RNA in situ); (Pharyngula:Prim-5, RNA in situ); 5 more
- sb:cb176: (Pharyngula:Prim-25, RNA in situ); (Pharyngula:Prim-15, RNA in situ)
- sb:cb234: (Pharyngula:Prim-15, RNA in situ); (Pharyngula:Prim-25, RNA in situ)
- sb:cb62: (Pharyngula:Prim-25, RNA in situ); (Pharyngula:Prim-15, RNA in situ)
- sb:cb631: (Pharyngula:Prim-25, RNA in situ); (Pharyngula:Prim-15, RNA in situ)
- selenop (selenoprotein P): (Pharyngula:Prim-25, RNA in situ); (Hatching:Long-pec, RNA in situ); 2 more
- selenow2b: (Pharyngula:Prim-15, RNA in situ); (Hatching:Long-pec, RNA in situ); 2 more
- sema6bb: (Pharyngula:Prim-5, RNA in situ) PMID:22330030
- septin9a: (Segmentation:26+ somites, RNA in situ); (Pharyngula:Prim-5, RNA in situ); 3 more
- serpinf1: (Pharyngula:Prim-5, RNA in situ); (Segmentation:26+ somites, RNA in situ); 5 more
- si:dkey-184a18.5: (Pharyngula:Prim-5, RNA in situ); (Pharyngula:Prim-15, RNA in situ); 3 more
- six2a: (Segmentation:10-13 somites, RNA in situ); (Segmentation:20-25 somites, RNA in situ); 8 more
- snai1a: (Segmentation:20-25 somites, RNA in situ); (Hatching:Long-pec, RNA in situ); 5 more
- snai1b (snail family zinc finger 1b): (Segmentation:14-19 somites, RNA in situ) PMID:20014404; (Segmentation:14-19 somites, RNA in situ) PMID:15932753
- snai2 (snail family zinc finger 2): (Segmentation:20-25 somites, RNA in situ); (Segmentation:26+ somites, RNA in situ); 1 more
- snx1a: (Segmentation:20-25 somites, RNA in situ); (Segmentation:26+ somites, RNA in situ); 1 more
- sod1: (Pharyngula:Prim-25, RNA in situ) PMID:28681995
- sod3b: (Pharyngula:Prim-25, RNA in situ) PMID:28681995
- spry4: (Segmentation:10-13 somites, RNA in situ); (Segmentation:1-4 somites, RNA in situ); 1 more
- sri: (Pharyngula:Prim-15, RNA in situ); (Pharyngula:High-pec, RNA in situ); 2 more
- st3gal8: (Pharyngula:Prim-25, RNA in situ); (Pharyngula:High-pec, RNA in situ); 2 more
- stox1: (Segmentation:26+ somites, RNA in situ); (Pharyngula:Prim-5, RNA in situ); 1 more
- sult6b1: (Pharyngula:Prim-25, RNA in situ); (Pharyngula:Prim-15, RNA in situ)
- tbx15: (Hatching:Long-pec, RNA in situ) PMID:12175500; (Segmentation:5-9 somites, RNA in situ) PMID:12175500; 3 more
- tbx18: (Pharyngula:Prim-15, RNA in situ) PMID:12175500
- tfap2a: (Pharyngula:Prim-25, RNA in situ) PMID:15944192
- tgfbi (transforming growth factor, beta-induced): (Segmentation:20-25 somites, RNA in situ); (Pharyngula:Prim-5, RNA in situ); 1 more
- thbs1b: (Pharyngula:Prim-15, RNA in situ); (Pharyngula:Prim-25, RNA in situ); 5 more
- tnfrsf1b: (Pharyngula:Prim-5, RNA in situ) PMID:22956347
- tpbg: (Pharyngula:Prim-5, RNA in situ); (Segmentation:26+ somites, RNA in situ); 1 more
- tpm4a: (Pharyngula:Prim-5, RNA in situ); (Segmentation:26+ somites, RNA in situ); 5 more
- twist1a: (Segmentation:1-4 somites, RNA in situ) PMID:17929053; (Segmentation:1-4 somites, RNA in situ) PMID:19565261; 5 more
- twist1b: (Larval:Protruding-mouth, RNA in situ) PMID:19565261
- twist2: (Segmentation:14-19 somites, RNA in situ) PMID:19565261
- twist3: (Pharyngula:Prim-5, RNA in situ) PMID:19565261; (Segmentation:14-19 somites, RNA in situ) PMID:19565261
- wnt11f2: (Segmentation:20-25 somites, RNA in situ); (Pharyngula:Prim-5, RNA in situ); 1 more
- wnt5b: (Pharyngula:Prim-5, RNA in situ) PMID:17013879
- wu:fb23h02: (Pharyngula:Prim-5, RNA in situ); (Segmentation:20-25 somites, RNA in situ); 2 more
- wu:fq19e02: (Pharyngula:Prim-25, RNA in situ)
- xbp1: (Pharyngula:High-pec, RNA in situ); (Hatching:Long-pec, RNA in situ)
- xirp2a: (Pharyngula:High-pec, RNA in situ); (Segmentation:20-25 somites, RNA in situ); 5 more
- xkrx (XK related X-linked): (Pharyngula:Prim-5, RNA in situ); (Segmentation:20-25 somites, RNA in situ); 1 more
- xrcc5: (Hatching:Long-pec, RNA in situ) PMID:15914672
- zfand5a: (Segmentation:5-9 somites, RNA in situ)
- zfp36l1a: (Segmentation:5-9 somites, RNA in situ); (Pharyngula:Prim-5, RNA in situ); 5 more
- zgc:172136: (Segmentation:5-9 somites, RNA in situ); (Segmentation:10-13 somites, RNA in situ); 1 more
- zgc:174888: (Pharyngula:High-pec, RNA in situ); (Segmentation:20-25 somites, RNA in situ); 8 more
- zgc:66433: (Pharyngula:Prim-25, RNA in situ); (Pharyngula:Prim-15, RNA in situ)

Further genes annotated to more specific terms (38):
adamts16, aldh1a2, aurkb, col9a1b, col9a2, cpamd8, dlx2b, dlx3b, dlx5a, eda, fgfr1a, fgfr1b, fgfr2, fgfr3, hoxa3a, hoxb3a, klf6a, lhx8a, lmx1ba, lmx1bb, lrrc17, myod1, onecut1, optn, pdgfaa,
ptch1, ptch2, sall3b, sb:cb215, sb:cb571, serpinh1b, slc13a3, sod2, sox2, tgfb2, tln1, vcana, znf703
